cellular response to decreased oxygen levels
Homo sapiens, Gene Ontology annotations

Any process that results in a change in state or activity of a cell (in terms of movement, secretion, enzyme production, gene expression, etc.) as a result of a stimulus reflecting a decline in the level of oxygen.

Identifier: GO:0036294
Synonyms: cellular response to lowered oxygen levels
Parent terms: is a response to decreased oxygen levels; is a cellular response to oxygen levels
Child terms with annotated genes: cellular response to anoxia (1); cellular response to hypoxia (133); cellular response to oxygen-glucose deprivation (4)
Aspect: biological process
Evidence codes: ISS sequence or structural similarity

Genes annotated directly (3):
- CPEB4 (cytoplasmic polyadenylation element binding protein 4): involved in, ISS
- TSC1 (TSC complex subunit 1): involved in, ISS (occurs in hippocampal neuron; occurs in cerebral cortex neuron)
- PICK1 (protein interacting with PRKCA 1): involved in, ISS

Further genes annotated to more specific terms (137):
SIRT4 PDK3 PRKAA1 NKX3-1 AQP3 MIR210 DRAM1 EEF2K RTN4 MIR448 LCN2 MIR214 IRAK1 EGLN2 PMAIP1 SIRT2 MIR20A KCNK2 UBQLN1 DDR2 UCN3 HSP90AA1 TIGAR HIPK2 CYBB
SCN2A PTPN1 PTGIS FAM162A MSTN BNIP3L VEGFA ENDOG EGLN1 VHL ADAM8 GATA6 FABP1 PPARG KCNK3 MAP1LC3A ADO TREM2 CA3 ATF2 SLC2A4 STC1 CCND1 EPAS1 MYC
MGARP CITED2 ANKRD1 ERO1A TERT EGLN3 SLC8A3 S100B SLC9A1 CCNB1 DNMT3A E2F1 NOTCH1 HP1BP3 AIFM1 MTOR HYOU1 TWIST1 MIR146A CASR SUV39H1 NOP53 COXFA4L2 TGFB1 MALAT1
MDM4 ANGPT4 NONO RPTOR MDM2 HIF1A P4HB MIR106B SFRP1 BMP7 SIRT1 HILPDA SLC29A1 NFE2L2 NPEPPS JUND CBL BNIP3 CBS LMNA STUB1 AQP1 OPRD1 CFLAR PGK1
RORA SUV39H2 CPEB1 ATF4 RGCC NDRG1 TBL2 KCND2 TP53 BECN1 EDN1 PINK1 STC2 FMN2 ACAA2 CPEB2 BAD BBC3 MLST8 ARNT ZFP36L1 FOS PDK1 CLCA1 PTGS2
MAP3K7 MIR34A CCNA2 NGB AK4 MIR17 MIR140 MPL PIN1 FGFR2 INHBA MT3
